Organism: Arabidopsis thaliana
Source: Plant Cistrome DAP-seq (O'Malley et al. 2016)
Assay: DAP-seq on PCR-amplified, unmethylated leaf genomic DNA
Peaks: 4119
Target rule: peak summit from 1,000 bp upstream to 200 bp downstream of the gene start

Genes with a peak near their start (1164):
AT1G20170, AT4G29620, AT5G27980, AT4G11175, DBE1, AT3G10974, AT1G63100, MYB3, AT1G15810, AT3G46210, LHB1B2, EDA11, SHH1, AT1G01230, ZF2, AT1G11640, AT3G11350, AT3G54450, MLP-300B, AT1G11510, ELIP2, AT3G20690, AT1G23040, FKBP13, AT2G28400,
PTAC16, AT1G52430, PEX3, AT3G18840, BLH11, AT1G58230, BFN1, sks7, AT1G04150, AT3G16175, AT3G61035, GSTU7, AT3G50340, ERF2, PPa5, AT2G18330, ERD7, AT3G15290, AT3G15534, ACX2, AT4G14100, POP1, XND1, AT3G20220, TBL30,
CYP72A7, ABAP1, AT3G45330, AT1G59725, UGT87A2, AT1G16905, AT4G08760, AT5G66052, RAB28, AT1G01840, AT4G04957, OCT1, NFD4, UMAMIT32, AT3G51670, AT1G80555, AT1G03670, YUC4, PAA1, AT1G48510, APO1, XLG2, AT2G43700, AT1G65130, AT3G26020,
AT3G01202, WNK5, AT1G76870, AT5G20790, MIF3, AT3G21650, RHL41, RPS2, PSD3, AT5G41460, ATTPPA, TRFL4, FRD3, EXPA8, ABCA7, AT3G60910, AT1G11520, AT4G12065, AT1G12990, AT5G38160, AT5G48020, AT5G67640, 5PTase12, RUP1, AT4G22592,
AT5G55840, TRM6, AT3G58877, AT2G25737, AT5G44300, PLL5, AT3G51632, AT5G10340, PBCP, AT3G26130, URE, AT3G46050, AT1G49610, AO1, RALFL32, WRKY62, AT2G44390, AT3G19690, AT3G62590, AT5G55220, AT1G08125, PHT1;8, AT4G01640, AT4G16720, NYC1,
AT3G57790, AT2G02835, AT1G01453, AT3G44935, CYCP2;1, AT4G31070, AT2G01023, AT3G17530, NHD1, AT1G27990, GILP, AT4G19190, PUB15, AT5G35320, AT2G41360, AT5G57890, DJ1A, CBSX3, AT2G18190, LHB1B1, AT4G10860, AT5G22460, G3Pp3, AT4G28430, CYP94D2,
SHOT1, RGP3, AT1G70030, AT1G07190, CPUORF47, AT1G09520, KPL, AT5G20885, AT5G05220, AT2G24390, AT5G20670, AT5G60250, AT5G02650, SGR2, AT2G01021, CIPK15, LPLAT2, AT5G03180, AT3G22690, AT3G14170, AT1G64600, AT3G58450, AT3G57000, XERO1, NAT7,
AT3G13403, AT1G49940, MEE48, AT5G57010, AT4G30650, CPD, AT3G11380, AT3G15960, AT3G29300, AT4G31510, AT3G05150, AT1G67856, PAO2, AT4G17260, EIF4B2, BES1, NMT1, BBX26, CYP86C2, AT3G60110, ASG5, AT3G54440, AT2G24370, ABI2, AT1G55930,
SK13, AT5G39730, UKL3, AT3G14830, AT3G52530, AT1G20820, AT2G23690, AT2G39750, AT3G27510, UGT73D1, AT4G16060, AT1G78550, AT2G42180, AT5G20950, KT5, AT3G08790, MOP10, AT4G34950, PAB1, ERF7, AT4G25290, PPR336, AT1G61880, AT5G46490, MAN7,
AT4G39615, AT4G12940, AT4G29550, EMB2453, THH1, AT5G54865, AT5G02385, scpl29, AT4G00170, AT5G65130, AT1G73602, NIC2, MIR172d, AT5G20580, AT3G41761, LPPgamma, AT5G10210, AT5G17830, HA8, SERAT2;1, AT1G34340, AT4G11700, BUB3.1, DPE2, AT1G05210,
AT4G10870, AT4G18920, AT5G03830, AT3G07150, PERK14, EXPA21, AT5G62065, AT1G15970, MSL4, AT4G39610, AT1G61688, AT2G42190, EXPA6, AT5G51110, TBL22, AT5G51390, TIL, ACBP2, HEMB1, ASIL2, IPT2, AT4G00600, COAD, AT1G29720, EDA9,
TPS7, AT1G49900, AGP6, AT1G20520, AT4G34330, AT3G04330, AT5G55210, AT5G19060, AT4G30500, AT3G13740, AT1G26218, AT4G33467, AT1G35420, AT4G25920, AT1G65342, SDH2-1, AT2G44400, AT4G01380, AT1G34110, MSI3, AT3G08780, WRKY17, AT5G09770, AT2G43240, AT3G51265,
AGL51, MGT1, AT1G60505, AT5G06810, APX3, AT5G57770, AT1G70480, RAP, STP12, FLA10, AT5G14990, AT4G13500, PnsB1, AT3G02370, AT1G10990, ABCG35, AT5G35230, TRXF2, AT1G19010, SHB1, AT2G02900, AT5G19440, AT4G39130, AT1G62690, AT1G12663,
AT5G62510, XTH19, NAC024, AT3G29310, AT5G41770, BOR5, AT5G57610, AT5G48335, AT3G53080, SK42, AT1G54220, AT4G31460, AT2G17787, AT5G04710, AT4G39670, PUP16, AT5G45573, AT1G73980, AT1G80250, AT2G21920, NAMT1, AT2G34380, AT5G18755, AT1G16025, CYP93D1,
AT2G30180, AT1G09500, AT1G73340, CYP704B1, BPS3, AT5G27920, ECHID, TET14, AT4G36770, AT3G57570, AT3G46730, GALS1, AT4G30872, AT2G45720, AT2G10560, AT4G33970, SARA1A, AT4G05494, AT4G17840, PUB18, LCAT3, AT5G05420, SPPL2, AT2G20970, AT1G65170,
RWA1, MIOX2, AT4G30050, AT3G26140, ATU2AF65A, AT5G27967, AT3G52320, RBP45B, APG5, FHY1, RLP30, AT3G48450, AL7, AT5G07571, NUDT10, COBL10, DPD1, AT5G47660, OFP17, AT3G21215, AT4G17210, AT2G40230, AT1G03510, UMAMIT2, TIM,
AT3G42180, AT3G13404, BRX, UGT85A7, AT4G25800, AT1G67020, AT5G65120, AT5G12300, AT3G53320, AT1G57565, MIR156b, ASE3, AT2G02410, CYP76C2, AT5G02980, SK2, AT1G26797, AT5G42850, ABCA6, UBP14, CCB3, GRP19, PDIL2-2, CYP71B38, AT1G16560,
AT3G12440, AILP1, AT1G04910, CAF2, AT1G07870, AT1G77750, AT1G14686, AT1G24250, AT1G55805, AT3G60966, AGL71, EMB2766, AT2G02890, AT5G52547, AT3G12420, AT5G38490, MIR834, PCK1, LTP4, AT1G65080, AT5G01570, EXPA9, ACR8, GLTP1, MYB85,
AT5G50360, RIP3, AT1G72500, AT4G11210, AT3G58220, NF-YB11, AT2G20760, AT4G30970, AT2G36670, MT2A, AT3G55690, B73, AT5G62820, GH9B13, AT1G50575, GAD5, PIMT1, AT4G32560, U6-29, AT2G01020, AT1G49520, AT4G15450, AT3G22770, AT2G36200, AT1G07920,
AT4G16095, AT4G26820, AT1G28040, SmD3, AT2G36030, AT2G45620, AT5G10660, UBQ13, AT3G60780, HIS1-3, LEA18, MEE66, BETA-OHASE 1, AT1G60370, AT4G30975, AT4G35500, CYP76G1, PUM22, NOXY2, AT5G50361, AT1G22885, UBC32, GCL2, AT2G44304, AT3G28918,
U1A, AT1G03506, AT4G33150, AT1G33500, AT4G22280, AT1G75060, AT4G39300, AT1G11200, AT2G24380, AGC1.5, CEG, NAC023, AT3G20200, AT4G30310, AT3G24200, AT2G38790, AT3G10780, AT3G50210, AT2G40450, AT5G46105, AT5G41850, UGT71C5, AT2G18090, CYP704A1, GUT15,
AT2G30766, AT1G43610, AT3G62160, PNC1, AT3G61723, AT5G61620, AT1G14550, AT4G39530, AT1G70280, BAP2, AT3G09162, EMB2753, AT5G54870, AT5G24040, AT1G61610, AT2G17845, CEN2, HB-12, AT4G35980, AT2G06000, VIP4, AT1G23510, ATG8G, NAF1, AT5G02025,
AT1G50070, AT1G66345, SEN2, AT1G32190, ABCG41, UBP18, AT3G55680, AT3G63290, RPL27, BUB3.2, AT5G03820, JAC1, AT5G22788, AT3G50650, AT3G51070, AT3G22560, SIB1, AT2G43250, AT1G01170, GRX480, AT5G53635, AT3G30200, AT5G57760, AT3G26890, SSE1,
PUB19, AT1G26500, AGL83, AT1G78280, AT2G21380, AT1G66940, AT4G14500, ARFC1, AT5G50110, AT2G16016, NPC1, AT3G60480, AT5G50970, AT3G12775, AT3G58820, MBD4, UTr7, RLM1, AT3G17780, AT5G52280, GSNAP, AT5G17110, AT1G23720, AT2G17660, AT1G27050,
AT1G60990, AT1G01180, AT1G80150, HAM3, SCI1, AT4G16695, PMI15, PSF2, CAM3, IMPA-9, AT3G43890, BPM3, HAI1, APK2A, MIR167c, AT3G14250, BSK3, AT1G38630, AT5G66070, PP2C5, AT5G44550, RNS2, AT3G57540, AT5G10530, AT4G01760,
YKT61, AT1G11620, AT1G62410, DREB2A, TOZ, AT4G14490, GDU5, NHL25, AT5G64780, SPPL5, AT3G56760, AT5G34882, AT4G13530, AT3G63445, AT1G09176, AT3G16610, AT1G06923, SIGF, AT5G66900, ABCB28, TRX5, AT1G07120, AT5G26617, cpHsc70-2, GH3.3,
AT2G29300, AT2G30505, G3Pp2, AT1G67000, AT1G05640, TPPG, AT4G33985, AT1G31790, AT5G25930, AT2G47560, AT4G28550, AT1G54300, AT1G25240, AT2G10450, AT1G61470, RDUF1, AT3G49051, AT3G49725, AT3G46890, SOL1, AT5G19870, HSP70, LECRKA4.3, DAZ2, AT1G62420,
MEE69, EIR1, AT1G53340, VPS24.1, AT4G35030, AT3G02100, AT4G25845, AT3G57680, AT5G02570, AT5G40945, AT5G64180, AT5G53770, AT1G15150, AT2G20805, AT1G20180, AT4G26582, AT2G39920, AT5G63820, AT3G02860, HO4, AT2G25735, AT3G45830, AT3G44400, AT3G21310, AT2G47740,
AT2G43018, PnsL1, AT1G13490, AT5G64160, AT1G56400, AT3G63380, AT4G29630, AT4G15563, AT3G29036, AT5G55950, AT2G19410, AT1G02670, AT1G06360, AT2G34480, AT3G10770, AT2G25330, BGAL15, CRK13, AT1G73875, AT1G61420, APO3, AT3G24250, AT4G28330, AT2G11778, AT5G14690,
CHX14, ATUBC2-1, AT1G06265, AT1G19320, AT1G75340, AT5G49760, AT5G22210, AT3G10970, LCR54, AT1G54230, AT1G08040, AT1G60380, AT4G18090, IAA5, AT5G11760, APD4, AT1G14549, AT2G46170, AT3G19508, SCPL7, AT1G68526, AT1G26430, AT3G51730, BG3, AT3G21338,
AT2G18193, MIR845a, GATA19, AT1G66060, AT5G26100, AT4G04690, AT3G21781, FUM2, PLP6, OFP4, AT4G11911, RFL1, AT4G14225, MIR169a, AT4G37409, CYSC1, AT1G01400, AT3G50640, CSLB02, AT5G48730, AT1G26490, AT5G38270, AT1G04990, AT2G17740, PAP85,
emb2742, AT4G32440, AT2G07687, RCAR1, ABA1, AT3G05350, TPPI, AT2G36770, AT5G12100, AT2G37195, PHT1;5, AKR4C8, AT1G23810, AT5G59250, AT1G26650, ERF-1, ATPXG2, AT2G47880, FIP2, AT1G27270, LIN2, UKL5, AT3G11150, AT3G60770, PAS2,
SAP7, NAC053, AT2G44360, AT5G35660, AT1G67400, SWEETIE, IKU2, WAK5, ATB' GAMMA, CRK36, AT1G19310, WRKY75, AT3G19085, ITPK1, TDX, FRO3, AT5G56560, GAE5, AT5G41765, GRP20, NAC003, AT4G00560, WRR4, GolS3, CYP97A3,
AT5G07570, AT1G33840, AT2G40765, AT4G30790, CER7, CHX11, KLCR1, AT1G60240, AT3G27050, AT3G19235, AT3G12870, SK9, AT2G34840, AT4G28815, EMB2271, AT1G80245, AT5G10620, PIPK11, ROPGEF9, MBD8, AT3G50835, AT3G03320, AT3G58440, AT3G46700, AT3G29305,
AT3G03890, AACT1, UBC36, AT1G79910, GDU3, AT5G53440, AT3G05746, AT4G09440, AT5G10580, SAUR20, ORP4B, AT3G11385, AT4G18900, AT4G17410, AGL30, AT1G80620, TSD2, RTNLB13, AT4G35720, WRKY20, AT3G42770, ECHIA, AT1G66130, C4H, AT3G46220,
TI2, FUT13, AAE15, AT1G77280, AT2G19700, PCB2, TSO1, AT2G03610, PSAH2, GRP17, UXS3, AT4G09970, AT3G55590, pde194, AT3G50674, AT4G31330, AT3G45230, AT5G53960, ENODL4, AT3G51890, AT1G54290, TRFL3, AT1G66920, EXPA16, AT2G34740,
AT2G19710, AT5G53220, AT5G52901, AT1G66830, DRT112, SULTR4;2, AT1G50100, MIR156h, AT1G65110, AT5G54130, AT4G08630, AT5G67540, PSD2, AT3G41762, AT1G52100, RLP20, BUBR1, MYB14, AT5G41605, AT3G20680, MYB49, AT2G44255, AT1G67855, MAP1B, AT2G42910,
CPK20, AT1G34570, LEA7, GolS1, AT3G07540, AT3G05300, BRH1, NUDX25, RSW10, AT3G60490, AT3G56050, AT4G23580, AT4G17830, RBL10, AT3G30160, CIPK17, AT3G44190, AT5G25430, AT1G71840, AT4G04090, AT1G01320, HKL1, DES-1-LIKE, AT2G44300, AT1G55830,
AT3G56580, AT1G11630, DDB1A, AT5G13760, FLS5, AT1G65352, AT5G64170, AT1G67920, AT4G01935, AT5G59230, AT5G64500, CDKC;1, AT1G53550, RACK1C_AT, AT5G42655, AT3G19790, AT2G20500, AT2G20670, SPP2, PDE247, ABCI19, AT1G80230, p24beta2, AT3G16990, AT2G22520,
LCR38, AT1G18960, AT3G45965, AT5G26130, AT1G27700, AT3G50751, ROPGEF8, AT3G62820, AT4G24300, SPPA, AT5G61940, TPS02, AT1G09870, GSTF12, AT1G32160, AT1G78990, ORG1, AT3G47210, AT3G01329, AT1G76360, AT2G06562, AT1G75070, AT1G15800, AT1G49110, AT3G05260,
AT5G08250, SQP1, GSTU14, AT5G51880, SVL4, AT3G17770, BAC2, AT5G62800, AT5G60310, ALDH3H1, DSEL, AT1G05205, AT3G12502, AT4G39280, ASY2, AT3G41979, AT1G60080, NAP12, UPS1, AT1G55280, MIR405a, MYB16, AT5G03944, AT4G09100, AT3G45820,
AT3G48275, AT3G06640, AT4G02230, AT3G51270, MPK20, DEG3, TIM17-1, CLE9, NIMIN1, AT3G58640, AT5G16360, AT3G52330, MIR157d, AT1G26400, NF-YB6, AT3G16510, AT3G04350, hemf2, AT3G23420, AT1G01830, SRO5, AT3G01190, AT3G56740, RALFL19, AT1G23880,
CYP71B23, AT4G30490, OCT5, AT5G33370, AT1G73630, AT5G26114, HEMA3, STN1, AT2G48020, AT5G53742, AT1G68500, MCD1, UGLYAH, YLS2, ISA1, AT5G22190, CAX6, EXPA12, AT4G10880, AT5G28615, UGT76C1, AT4G35670, AT1G27590, PP2-B5, SCRL27,
AT4G25160, AT5G67410, AT1G65140, BCAT-2, ATKDSA2, AT2G06500, AT3G21660, PSY1, AT5G58412, AT5G37210, AT1G26420, AT1G52680, TBL19, AT1G17030, IMPL2, AT1G06070, DCAF1, LEA14, AT4G26701, AT3G50651, AT2G30830, CLPR4, MYA2, VHA-E3, AT4G37900,
AT5G60070, AT5G47590, AT4G39290, AT5G05435, AT3G43250, SK6, AT5G53650, PMEI5, VAMP712, AT1G15590, CYP86C3, AT3G07690, RLP36, AT4G09120, AT5G66420, VAB1, GBF2, MYB87, AT4G31620, PKS1, AT5G16420, AT3G01030, AT1G50450, AT1G24060, SCPL11,
GTE3, AT4G29640, AT3G12540, AT5G43520, YSL2, CIPK19, DGD1, AT5G49900, AT2G45695, AT4G13220, AT3G19480, AT1G35330, AT2G19610, AT1G07760, AT3G19620, AT5G18661, CKS, AT4G38060, AT3G26580, AT2G20590, AT1G12775, emb2731, AT1G10050, ICK1, AT5G18640,
LCR76, CA2, MES16, CYSB, EBS3, CRK16, AT4G13180, AT3G02910, OASA1, AT3G24260, AT5G07090, AT5G11620, RR20, ST4B

Regulon: ANAC087 binding targets
Family: NAC
Product: NAC domain containing protein 87
GEO sample: GSM1925567
